# spermatogenic failure 2

Organism: Caenorhabditis elegans
Source: Alliance of Genome Resources disease annotations
Evidence codes: IEA electronic annotation

A spermatogenic failure that is characterized by azoospermia or severe oligozoospermia that has material basis in homozygous or compound heterozygous mutation in the MSH4 gene on chromosome 1p31.

Associated genes (1):
- him-14 (MutS protein homolog him-14): implicated via orthology, IEA based on MSH4 (Hsa)

Identifier: DOID:0070164
Synonyms: ASG; aspermiogenesis factor; SPGF2
Parent terms: is a autosomal dominant disease; is a spermatogenic failure
